alcoholic liver cirrhosis
Xenopus laevis, Alliance of Genome Resources disease annotations

FIBROSIS of the hepatic parenchyma due to chronic excess ALCOHOL DRINKING.

Identifier: DOID:14018
Synonyms: Alcoholic Cirrhosis; alcoholic cirrhosis of liver; alcoholic hepatic cirrhosis; Laennec's cirrhosis; Laennec's cirrhosis, alcoholic; portal cirrhosis
Parent terms: is a alcohol-associated liver disease; is a liver cirrhosis
Evidence codes: IEA electronic annotation

Associated genes (36):
- sod2.L (superoxide dismutase 2 L homeolog): implicated via orthology, IEA based on SOD2 (Hsa)
- ddr1.S (discoidin domain receptor tyrosine kinase 1 S homeolog): marker via orthology, IEA based on DDR1 (Hsa)
- sod2.S (superoxide dismutase 2 S homeolog): implicated via orthology, IEA based on SOD2 (Hsa)
- tg.L (thyroglobulin L homeolog): implicated via orthology, IEA based on TG (Hsa)
- nr1d1.L (nuclear receptor subfamily 1 group D member 1 L homeolog): marker via orthology, IEA based on NR1D1 (Hsa)
- crp.2.S (C-reactive protein, pentraxin-related, gene 2 S homeolog): marker via orthology, IEA based on CRP (Hsa)
- lep.L (leptin L homeolog): implicated via orthology, IEA based on LEP (Hsa)
- serpine1.S (serpin peptidase inhibitor, clade E (nexin, plasminogen activator inhibitor type 1), member 1 S homeolog): implicated via orthology, IEA based on SERPINE1 (Hsa)
- tlr2.L (toll like receptor 2 L homeolog): marker via orthology, IEA based on TLR2 (Hsa)
- serpinf1.L (serpin peptidase inhibitor, clade F (alpha-2 antiplasmin, pigment epithelium derived factor), member 1 L homeolog): marker via orthology, IEA based on SERPINF1 (Hsa)
- lep.S (leptin S homeolog): implicated via orthology, IEA based on LEP (Hsa)
- crp.4.L (C-reactive protein, pentraxin-related, gene 4 L homeolog): marker via orthology, IEA based on CRP (Hsa)
- fabp2.S (fatty acid binding protein 2 S homeolog): implicated via orthology, IEA based on FABP2 (Hsa)
- gabrg2.L (gamma-aminobutyric acid (GABA) A receptor, gamma 2 L homeolog): implicated via orthology, IEA based on GABRG2 (Hsa)
- tlr2.S (toll like receptor 2 S homeolog): marker via orthology, IEA based on TLR2 (Hsa)
- crp.2.L (C-reactive protein, pentraxin-related, gene 2 L homeolog): marker via orthology, IEA based on CRP (Hsa)
- aldh2.L (aaldehyde dehydrogenase 2 family member L homeolog): implicated via orthology, IEA based on ALDH2 (Hsa)
- crp.L (C-reactive protein, pentraxin-related L homeolog): marker via orthology, IEA based on CRP (Hsa)
- serpine1.L (serpin peptidase inhibitor, clade E (nexin, plasminogen activator inhibitor type 1), member 1 L homeolog): implicated via orthology, IEA based on SERPINE1 (Hsa)
- gabrg2.S (gamma-aminobutyric acid (GABA) A receptor, gamma 2 S homeolog): implicated via orthology, IEA based on GABRG2 (Hsa)
- jak2.S (Janus kinase 2 (a protein tyrosine kinase) S homeolog): marker via orthology, IEA based on JAK2 (Hsa)
- mthfr.L (methylenetetrahydrofolate reductase (NAD(P)H) L homeolog): implicated via orthology, IEA based on MTHFR (Hsa)
- c3.S (complement C3 S homeolog): marker via orthology, IEA based on C3 (Hsa)
- ddr1.L (discoidin domain receptor tyrosine kinase 1 L homeolog): marker via orthology, IEA based on DDR1 (Hsa)
- c3.L (complement C3 L homeolog): marker via orthology, IEA based on C3 (Hsa)
- il6.S (interleukin 6 S homeolog): marker via orthology, IEA based on IL6 (Hsa)
- tlr9.L (toll like receptor 9 L homeolog): marker via orthology, IEA based on TLR9 (Hsa)
- cnp.S (2',3'-cyclic nucleotide 3' phosphodiesterase S homeolog): marker via orthology, IEA based on CNP (Hsa)
- nr1d1.S (nuclear receptor subfamily 1 group D member 1 S homeolog): marker via orthology, IEA based on NR1D1 (Hsa)
- il6.L (interleukin 6 L homeolog): marker via orthology, IEA based on IL6 (Hsa)
- cyp2k4.4.L (cytochrome P450 family 2 subfamily k member 4 gene 4 L homeolog): implicated via orthology, IEA based on CYP2E1 (Hsa)
- jak2.L (Janus kinase 2 (a protein tyrosine kinase) L homeolog): marker via orthology, IEA based on JAK2 (Hsa)
- cnp.L (2',3'-cyclic nucleotide 3' phosphodiesterase L homeolog): marker via orthology, IEA based on CNP (Hsa)
- vwf.L (von Willebrand factor L homeolog): marker via orthology, IEA based on VWF (Hsa)
- mthfr.S (methylenetetrahydrofolate reductase (NAD(P)H) S homeolog): implicated via orthology, IEA based on MTHFR (Hsa)
- fabp2.L (fatty acid binding protein 2 L homeolog): implicated via orthology, IEA based on FABP2 (Hsa)
